Organism: Homo sapiens
Source: Enrichr library DepMap CRISPR GeneDependency CellLines 2023
Set type: genes whose CRISPR knockout reduces the fitness of a cancer cell line
Resource: https://depmap.org/

Genes (495):
AARS2, ABHD17A, ACSL3, ACTR5, ADAT2, ADAT3, ADSS2, AHCYL1, AIFM1, AKIRIN1, ALDOC, ALG6, ALG8, AMBRA1, ANAPC13, ANKRD49, AP2B1, AQP7, ARHGAP11A, ARHGEF7, ARID1B, ARID2, ARL4A, ARMC5, ARMC6,
ARPC2, ASCC3, ASH2L, ASPM, ATMIN, ATP23, ATRN, ATXN10, BAP1, BET1, BLTP2, BRAP, BRAT1, BRCA2, BRD2, BTAF1, C18ORF21, C1D, C8orf33, C9orf78, CAD, CAMLG, CAND1, CARM1, CASC3,
CCDC12, CCDC137, CCDC6, CCS, CD2BP2, CDCA3, CDIN1, CDK5RAP3, CDS2, CEP55, CEP85, CERS2, CHCHD5, CHD1, CHD7, CHTF18, CHTF8, CHTOP, CIRSR, CIT, CITED4, CKAP2L, CLCC1, CLTCL1, CNN2,
CNOT11, CNOT4, CNOT6L, CNOT7, CNOT9, COA5, COASY, COX4I1, COX6B1, CRAMP1, CRIPT, CRTC2, CSDE1, CWC25, CYFIP1, DCAF15, DCPS, DCTN1, DDA1, DDX1, DDX39A, DHODH, DHX30, DHX35, DICER1,
DLST, DNAAF5, DNAJA1, DNAJB6, DNAJC19, DNLZ, DOLK, DPH1, DPH2, DPH6, DPY30, DRAP1, DSCC1, EAF1, EARS2, EDC4, EEFSEC, EIF3K, EIF4E2, EIF5B, ELMO2, ELOF1, EMC1, EMC4, ENSA,
EP300, EPC1, ESCO2, FAAH, FAAP24, FADD, FAM50A, FAM91A1, FANCM, FARS2, FBXL18, FBXO11, FBXO42, FERMT2, FKBP1A, FLII, FOSL1, FOXK1, FOXM1, FUS, GATB, GCN1, GET4, GFM1, GGNBP2,
GGTLC1, GLRX3, GMNN, GNLY, GOLGA6D, GOLGA8R, GOLT1B, GPAT2, GPI, GPS2, GTF3C6, GZMH, H1-2, H2AC7, H3-4, HAPLN2, HAPSTR1, HBS1L, HEATR6, HEMK2, HEXIM1, HJV, HK2, HMMR, HNRNPA1,
HNRNPA2B1, HSD17B10, HSF1, HSP90AA1, HSP90AB1, HSPA14, HUS1, ICE2, IDH3A, IFITM2, ILK, IMMT, IMPDH2, INHBE, INO80C, INTS14, INTS15, IPMK, IPPK, IST1, ITGAV, ITGB5, ITPK1, JMJD6, JUNB,
KDM8, KDSR, KIF14, KIF22, KLF16, KLF6, KMT2D, KMT2E, KPNA2, KPNA4, LARS2, LCE1B, LCMT1, LDB1, LEMD2, LENG1, LENG8, LGALS7B, LGALS9, LIN37, LMNA, LMNB1, LRRC37A3, LRRC37B, LSM12,
LUC7L2, MAEA, MAG, MBTD1, MCMBP, MCTS1, MED16, MED24, MED25, MED7, MET, METTL1, MGRN1, MIB1, MICOS10, MIMS1, MPPE1, MPRIP, MRE11, MRPL12, MRPL14, MRPL16, MRPL2, MRPL23, MRPL28,
MRPL3, MRPS15, MRPS17, MRPS18B, MRPS2, MRPS25, MRPS27, MRPS6, MRPS7, MSL1, MT1G, MT2A, MTCH2, MTF1, MTIF2, MYO18A, MYO1H, NAA35, NAA38, NACA2, NAMPT, NASP, NCDN, NCKAP1, NCOA5,
NCOA6, NDE1, NFRKB, NKAPD1, NKTR, NKX2-4, NONO, NOSIP, NR2C2AP, NSMCE1, NSMCE2, NSRP1, NSUN4, NUDT17, NUP188, NUP35, NUP58, NXT1, OR4D9, OR4K1, ORC3, OST4, OTUB1, OTUD5, OXSM,
PALB2, PARD3, PARS2, PAXIP1, PDCD5, PDCD6IP, PDCL, PDCL3, PDS5A, PDS5B, PEX1, PEX10, PFAS, PGLS, PGM3, PHF12, PINX1, PMM2, PMVK, PNISR, PNKP, POLR1G, POLR3D, POM121, PPCS,
PPIH, PPP2R2A, PPP2R5C, PQBP1, PRB2, PRDM10, PRKRIP1, PRPF39, PRRC2A, PRRC2C, PSME3, PSMG1, PTBP1, PTCD1, PTK2, PXN, QRSL1, RABL2A, RANBP1, RANBP3, RARS2, RBM10, RBM12, RCC1L, REEP4,
RELA, REV3L, RFK, RHOF, RIF1, RIPK3, RNF168, RNF40, RNF41, RPIA, RRAGC, RRP36, RSRC2, RTRAF, RTTN, SAP130, SCAF4, SCNM1, SCYL1, SDHA, SDHAF2, SDHB, SEPHS2, SEPSECS, SERF2,
SERPIND1, SHLD2, SHOC2, SKIC2, SLC16A1, SLC31A1, SLC3A2, SLC4A7, SLC7A10, SLC7A5, SLTM, SMARCA4, SMPD4, SMS, SMURF2, SNRNP48, SNRPA, SPAG5, SPATA31A7, SPOP, SPTSSA, SREK1, SRSF5, SRSF9, SSBP1,
SSBP3, STAG2, STARD7, STIP1, STMN1, STRIP1, STX4, SUPT3H, SUZ12, SVBP, TACC3, TADA2A, TADA3, TAF11, TAF13, TAFAZZIN, TBL1XR1, TCERG1, TEAD1, TEDC1, TEFM, TENT4B, TGIF1, THAP12, THAP5,
THOC6, THRAP3, TIMM17A, TKT, TLN1, TMCO6, TMEM167A, TMPO, TMX2, TNPO1, TOMM70, TOX4, TPRKB, TRA2A, TRIP4, TRIR, TRMT10C, TRMT6, TRMT61A, TRNAU1AP, TSEN34, TSLIG3B, TTC5, TUBB4B, TUBD1,
TUBE1, TWNK, TXNDC9, TXNRD1, UBA6, UBE2A, UBE2H, UBIAD1, UBR5, UCHL5, UFC1, UGP2, UMPS, UNC119, UQCR10, UQCRB, USP18, UTP14A, VCL, VCPIP1, VEZT, WAC, WAPL, WARS2, WBP4,
WDR26, WDR4, WDR44, WDR73, WRAP53, XPO4, XRCC2, YEATS2, YME1L1, YPEL1, YTHDF2, ZBTB7A, ZC3H13, ZC3H3, ZFAND5, ZNF143, ZNF511, ZNF638, ZNHIT1, ZRANB2

Gene list: NCI-H2286
